Organism: Homo sapiens
Source: Harmonizome dataset NURSA Protein Complexes
Set type: protein complex
Association: protein-protein complex associations by identification of protein in complex recovered using IP-MS
Measurement: protein complex by immuno-precipitation followed by mass spectrometry

Genes (93):
- TUBB4B (tubulin beta 4B class IVb)
- COPA (coat protein complex I subunit alpha)
- CSE1L (chromosome segregation 1 like)
- DARS1 (aspartyl-tRNA synthetase 1)
- EIF4G1 (eukaryotic translation initiation factor 4 gamma 1)
- KIF11 (kinesin family member 11)
- MARS1 (methionyl-tRNA synthetase 1)
- HSPA8 (heat shock protein family A (Hsp70) member 8)
- TUBB (tubulin beta class I)
- ANKFN1 (ankyrin repeat and fibronectin type III domain containing 1)
- DCD (dermcidin)
- EIF4A2 (eukaryotic translation initiation factor 4A2)
- HSP90AB1 (heat shock protein 90 alpha family class B member 1)
- CNOT1 (CCR4-NOT transcription complex subunit 1)
- TUBA1B (tubulin alpha 1b)
- EIF4A3 (eukaryotic translation initiation factor 4A3)
- RIN3 (Ras and Rab interactor 3)
- CLASP1 (cytoplasmic linker associated protein 1)
- EEF1G (eukaryotic translation elongation factor 1 gamma)
- TBR1 (T-box brain transcription factor 1)
- SEPTIN10 (septin 10)
- HSP90B1 (heat shock protein 90 beta family member 1)
- RUVBL2 (RuvB like AAA ATPase 2)
- HSPA6 (heat shock protein family A (Hsp70) member 6)
- SMC2 (structural maintenance of chromosomes 2)
- RPS15 (ribosomal protein S15)
- SEPTIN2 (septin 2)
- VIM (vimentin)
- RELA (RELA proto-oncogene, NF-kB subunit)
- NPM1 (nucleophosmin 1)
- PCBP2 (poly(rC) binding protein 2)
- HSP90AA1 (heat shock protein 90 alpha family class A member 1)
- CCT2 (chaperonin containing TCP1 subunit 2)
- TUBB3 (tubulin beta 3 class III)
- H2AZ2 (H2A.Z variant histone 2)
- KARS1 (lysyl-tRNA synthetase 1)
- H4C1 (H4 clustered histone 1)
- HSPB1 (heat shock protein family B (small) member 1)
- PLIN3 (perilipin 3)
- CCT5 (chaperonin containing TCP1 subunit 5)
- IQGAP1 (IQ motif containing GTPase activating protein 1)
- SEPTIN7 (septin 7)
- MYH9 (myosin heavy chain 9)
- EIF4A1 (eukaryotic translation initiation factor 4A1)
- HSPA1B (heat shock protein family A (Hsp70) member 1B)
- DIAPH1 (diaphanous related formin 1)
- RRM2 (ribonucleotide reductase regulatory subunit M2)
- H2AC20 (H2A clustered histone 20)
- H2BC3 (H2B clustered histone 3)
- DIAPH3 (diaphanous related formin 3)
- TUBA3E (tubulin alpha 3e)
- DCTN1 (dynactin subunit 1)
- CLASP2 (cytoplasmic linker associated protein 2)
- TUBA1C (tubulin alpha 1c)
- UBC (ubiquitin C)
- FHL3 (four and a half LIM domains 3)
- DDX3Y (DEAD-box helicase 3 Y-linked)
- RBSN (rabenosyn, RAB effector)
- ACTB (actin beta)
- VARS1 (valyl-tRNA synthetase 1)
- CLTC (clathrin heavy chain)
- CCT4 (chaperonin containing TCP1 subunit 4)
- PKP3 (plakophilin 3)
- ACAP2 (ArfGAP with coiled-coil, ankyrin repeat and PH domains 2)
- MYG1 (MYG1 exonuclease)
- PCBP1 (poly(rC) binding protein 1)
- CAPNS1 (calpain small subunit 1)
- TEX2 (testis expressed 2)
- EEF1A2 (eukaryotic translation elongation factor 1 alpha 2)
- LOC100130283 (uncharacterized LOC100130283)
- EEF1A1 (eukaryotic translation elongation factor 1 alpha 1)
- HSPA5 (heat shock protein family A (Hsp70) member 5)
- SEPTIN9 (septin 9)
- NDRG1 (N-myc downstream regulated 1)
- RAVER1 (ribonucleoprotein, PTB binding 1)
- NUDC (nuclear distribution C, dynein complex regulator)
- EPRS1 (glutamyl-prolyl-tRNA synthetase 1)
- RPS27A (ribosomal protein S27a)
- HSPA1A (heat shock protein family A (Hsp70) member 1A)
- RUVBL1 (RuvB like AAA ATPase 1)
- TRIP13 (thyroid hormone receptor interactor 13)
- HNRNPK (heterogeneous nuclear ribonucleoprotein K)
- IQGAP2 (IQ motif containing GTPase activating protein 2)
- SPAG5 (sperm associated antigen 5)
- CACYBP (calcyclin binding protein)
- LARS1 (leucyl-tRNA synthetase 1)
- H2AC14 (H2A clustered histone 14)
- POLDIP3 (DNA polymerase delta interacting protein 3)
- IARS1 (isoleucyl-tRNA synthetase 1)
- IPO4 (importin 4)
- KPNB1 (karyopherin subunit beta 1)
- SYNE2 (spectrin repeat containing nuclear envelope protein 2)
- DDIT4 (DNA damage inducible transcript 4)

Gene set: CBC701 (PALLD)
